Organism: Danio rerio
Source: Gene Ontology annotations
Aspect: cellular component
Evidence codes: IBA biological aspect of ancestor; IEA electronic annotation; ISS sequence or structural similarity

Genes annotated directly (3):
- abitram (actin binding transcription modulator): located in, ISS; IEA
- apc (APC regulator of WNT signaling pathway): located in, ISS
- shtn1 (shootin 1): located in, ISS; IEA

Genes annotated directly: located in, IEA (20):
- myo9ab (myosin IXAb)
- mapk8ip3 (mitogen-activated protein kinase 8 interacting protein 3)
- ptprda (protein tyrosine phosphatase receptor type Da)
- nfasca (neurofascin homolog (chicken) a)
- nrcama (neuronal cell adhesion molecule a)
- nrcamb (neuronal cell adhesion molecule b)
- cpeb4a (cytoplasmic polyadenylation element binding protein 4a)
- tenm2b (teneurin transmembrane protein 2b)
- palld (palladin, cytoskeletal associated protein)
- dbn1 (drebrin 1)
- l1cama (L1 cell adhesion molecule, paralog a)
- dpysl3 (dihydropyrimidinase like 3)
- l1camb (L1 cell adhesion molecule, paralog b)
- igf2bp1
- elavl4 (ELAV like RNA binding protein 4)
- tenm2a (teneurin transmembrane protein 2a)
- whrna (whirlin a)
- kif21b (kinesin family member 21B)
- myo9aa (myosin IXAa)
- cyth2 (cytohesin 2)

Genes annotated directly: is active in, IBA (6):
- cdk5r1b (cyclin dependent kinase 5, regulatory subunit 1b (p35))
- fkbp15a (FKBP prolyl isomerase family member 15a)
- fkbp15b (FKBP prolyl isomerase family member 15b)
- fscn1b (fascin actin-bundling protein 1b)
- si:dkeyp-92c9.2 (si:dkeyp-92c9.2)
- stmn2a (stathmin 2a)

Further genes annotated to more specific terms (8):
zfyve27, gap43, myo10l1, flrt3, lamp5, snphb, exoc4, myo10l3

GO term: growth cone
The migrating motile tip of a growing neuron projection, where actin accumulates, and the actin cytoskeleton is the most dynamic.
Identifier: GO:0030426
Parent terms: is a site of polarized growth; part of distal axon
Child terms with annotated genes: growth cone membrane (5); axonal growth cone (7)
